Organism: Xenopus laevis
Source: Gene Ontology annotations
Aspect: biological process
Evidence codes: IDA direct assay; IEA electronic annotation; IMP mutant phenotype; ISA sequence alignment; ISS sequence or structural similarity

Genes annotated directly (5):
- bora.S (bora, aurora kinase A activator S homeolog): acts upstream of or within, ISS
- cep120.L (centrosomal protein 120kDa L homeolog): acts upstream of or within, IEA
- fkbp1a.L (FKBP prolyl isomerase 1A L homeolog): acts upstream of or within, ISA PMID:11341768
- fzd3.L (frizzled class receptor 3 L homeolog): acts upstream of or within, IDA PMID:16790480
- wdpcp.L (WD repeat containing planar cell polarity effector L homeolog): acts upstream of or within, IMP PMID:20671153

Further genes annotated to more specific terms (57):
- adcy8.L (adenylate cyclase 8 (brain) L homeolog)
- adcy8.S (adenylate cyclase 8 (brain) S homeolog)
- akt1.S (AKT serine/threonine kinase 1 S homeolog)
- akt2.L (v-akt murine thymoma viral oncogene homolog 2 L homeolog)
- akt2.S (v-akt murine thymoma viral oncogene homolog 2 S homeolog)
- atp13a2.L (ATPase cation transporting 13A2 L homeolog)
- cdh2.L (cadherin 2 L homeolog)
- cdk9.L (cyclin-dependent kinase 9 L homeolog)
- cdk9.S (cyclin-dependent kinase 9 S homeolog)
- cnst.L (consortin, connexin sorting protein L homeolog)
- cnst.S (consortin, connexin sorting protein S homeolog)
- dctn1.L (dynactin subunit 1 L homeolog)
- edem1.L (ER degradation enhancing alpha-mannosidase like protein 1 L homeolog)
- edem2.L (ER degradation enhancer, mannosidase alpha-like 2 L homeolog)
- epb41.L (erythrocyte membrane protein band 4.1 L homeolog)
- fgf8.L (fibroblast growth factor 8 L homeolog)
- foxo1.L (forkhead box O1 L homeolog)
- gapvd1.S (GTPase activating protein and VPS9 domains 1 S homeolog)
- gck.L (glucokinase (hexokinase 4) L homeolog)
- gip.L (gastric inhibitory polypeptide L homeolog)
- gip.S (gastric inhibitory polypeptide S homeolog)
- gnai1.S (guanine nucleotide binding protein (G protein), alpha inhibiting activity polypeptide 1 S homeolog)
- golph3l.L (golgi phosphoprotein 3-like L homeolog)
- golph3l.S (golgi phosphoprotein 3-like S homeolog)
- gpr137b.L (G protein-coupled receptor 137B L homeolog)
- ier3ip1.L (immediate early response 3 interacting protein 1 L homeolog)
- itgb1bp1.S (integrin subunit beta 1 binding protein 1 S homeolog)
- jup.S (junction plakoglobin S homeolog)
- mdfic.S (MyoD family inhibitor domain containing S homeolog)
- meak7.L (MTOR associated protein, eak-7 homolog L homeolog)
- mff.L (mitochondrial fission factor L homeolog)
- mff.S (mitochondrial fission factor S homeolog)
- mief2.S (mitochondrial elongation factor 2 S homeolog)
- oaz1.S (ornithine decarboxylase antizyme 1 S homeolog)
- pcm1.L (pericentriolar material 1 L homeolog)
- pik3r1.S (phosphoinositide-3-kinase regulatory subunit 1 S homeolog)
- pkp1.L (plakophilin 1 L homeolog)
- pkp1.S (plakophilin 1 S homeolog)
- pofut3.L (protein O-fucosyltransferase 3 L homeolog)
- rhbdf1.S (rhomboid 5 homolog 1 S homeolog)
- rhbdf2.L (rhomboid 5 homolog 2 L homeolog)
- rhbdf2.S (rhomboid 5 homolog 2 S homeolog)
- snx12.L (sorting nexin 12 L homeolog)
- snx12.S (sorting nexin 12 S homeolog)
- snx3.L (sorting nexin 3 L homeolog)
- snx3.S (sorting nexin 3 S homeolog)
- syt7.L (synaptotagmin 7 L homeolog)
- tfap2b.L (transcription factor AP-2 beta L homeolog)
- tmem98.L (transmembrane protein 98 L homeolog)
- tpr.S (translocated promoter region, nuclear basket protein S homeolog)
- vcp.S (valosin containing protein S homeolog)
- vps35.L (VPS35 retromer complex component L homeolog)
- vps35.S (VPS35 retromer complex component S homeolog)
- wls.L (wntless Wnt ligand secretion mediator L homeolog)
- wls.S (wntless Wnt ligand secretion mediator S homeolog)
- zic1.S (Zic family zinc finger 1 S homeolog)
- zpr1.L (ZPR1 zinc finger L homeolog)

GO term: regulation of protein localization
Any process that modulates the frequency, rate or extent of any process in which a protein is transported to, or maintained in, a specific location.
Identifier: GO:0032880
Synonyms: regulation of cellular protein localisation; regulation of cellular protein localization; regulation of protein localisation
Parent terms: is a regulation of localization
Regulates: regulates intracellular protein localization
Child terms with annotated genes: regulation of establishment of protein localization (41); regulation of protein localization to lysosome (2); regulation of protein localization to nucleus (7); negative regulation of protein localization (6); positive regulation of protein localization (34); regulation of protein localization to cell periphery (4); regulation of protein localization to membrane (4); regulation of protein localization to chromatin (3); regulation of protein localization to cell surface (1)
